Organism: Danio rerio
Source: Alliance of Genome Resources disease annotations
Evidence codes: IEA electronic annotation

Associated genes (1):
- ptpa (protein phosphatase 2 phosphatase activator): implicated via orthology, IEA based on PTPA (Hsa), Ptpa (Dme)

Disease: Parkinson's disease 25
An early-onset Parkinson's disease characterized by mild to moderately impaired intellectual development that has material basis in homozygous or compound heterozygous mutation in the PTPA gene on chromosome 9q34.11.
Identifier: DOID:0070486
Synonyms: autosomal recessive early-onset Parkinson disease 25 with impaired intellectual development; PARK25
Parent terms: is a autosomal recessive disease; is a early-onset Parkinson's disease; is a intellectual disability
